Flurbiprofen Action Pathway
Mus musculus, SMPDB, Enrichment Map gene sets

Identifier: SMP0000697
Note: members projected from human orthologs

Genes (28):
Akr1c18, Alox12, Alox12b, Alox15, Alox5, Alox8, Cbr1, Cyp2b10, Cyp2c65, Cyp2e1, Cyp2j6, Cyp2u1, Cyp4a32, Cyp4f15, Cyp4f17, Cyp4f18, Ephx2, Ggt1, Gpx1, Lta4h, Ltc4s, Prxl2b, Ptgds, Ptges, Ptgis,
Ptgs1, Ptgs2, Tbxas1
